Intestinal malrotation
Homo sapiens, Human Phenotype Ontology gene annotations

An abnormality of the intestinal rotation and fixation that normally occurs during the development of the gut. This can lead to volvulus, or twisting of the intestine that causes obstruction and necrosis.

Identifier: HP:0002566
Synonyms: Malrotation
Parent terms: is a Abnormal intestine morphology
Child terms with annotated genes: Malrotation of colon (4); Malrotation of small bowel (10); Midgut malrotation (2)

Genes with this phenotype in their diseases (152):
- DRC1: Primary ciliary dyskinesia (ORPHA:244, very rare)
- CFAP300: Primary ciliary dyskinesia (ORPHA:244, very rare)
- STK36: Primary ciliary dyskinesia (ORPHA:244, very rare)
- DNAAF2: Primary ciliary dyskinesia (ORPHA:244, very rare)
- DNAI2: Primary ciliary dyskinesia (ORPHA:244, very rare)
- BRD4: Cornelia de Lange syndrome (ORPHA:199, occasional)
- GAS2L2: Primary ciliary dyskinesia (ORPHA:244, very rare)
- CFAP221: Primary ciliary dyskinesia (ORPHA:244, very rare)
- FBXO22: Tayoun-Maawali syndrome (OMIM:621184, 3/15)
- MMP21: heterotaxy, visceral, 7, autosomal (OMIM:616749)
- GATA6: heart defects, congenital, and other congenital anomalies (OMIM:600001, 1/15); Congenital diaphragmatic hernia (ORPHA:2140, frequent); Pancreatic hypoplasia-diabetes-congenital heart disease syndrome (ORPHA:2255, very rare)
- IPO8: VISS syndrome (OMIM:619472, 2/9)
- ODAD1: Primary ciliary dyskinesia (ORPHA:244, very rare)
- MKS1: Meckel syndrome, type 1 (OMIM:249000)
- RPGR: Primary ciliary dyskinesia (ORPHA:244, very rare)
- TBC1D32 (TBC1 domain family member 32): Alsahan-Harris syndrome (OMIM:621307, 3/9)
- RREB1: 22q11.2 deletion syndrome (ORPHA:567, occasional)
- DNAJB13 (DnaJ heat shock protein family (Hsp40) member B13): Primary ciliary dyskinesia (ORPHA:244, very rare)
- RAD21: Cornelia de Lange syndrome 4 (OMIM:614701, 1/2); Cornelia de Lange syndrome (ORPHA:199, occasional)
- ODAD4: Primary ciliary dyskinesia (ORPHA:244, very rare)
- TP63: Classic bladder exstrophy (ORPHA:93930, occasional)
- PORCN: focal dermal hypoplasia (OMIM:305600); Focal dermal hypoplasia (ORPHA:2092, occasional)
- JMJD1C: 22q11.2 deletion syndrome (ORPHA:567, occasional)
- ZMYND10: Primary ciliary dyskinesia (ORPHA:244, very rare)
- DYNC2H1: asphyxiating thoracic dystrophy 3 (OMIM:613091, occasional)
- KMT2D: Kabuki syndrome 1 (OMIM:147920)
- GPC3: Simpson-Golabi-Behmel syndrome type 1 (OMIM:312870)
- CCNO: Primary ciliary dyskinesia (ORPHA:244, very rare)
- EP300 (EP300 lysine acetyltransferase): Rubinstein-Taybi syndrome due to EP300 haploinsufficiency (ORPHA:353284, very rare); Rubinstein-Taybi syndrome due to EP300 haploinsufficiency (OMIM:613684, very rare)
- CLMP: congenital short bowel syndrome, autosomal recessive (OMIM:615237, 5/5); Congenital short bowel syndrome (ORPHA:2301, frequent)
- HMGA2 (high mobility group AT-hook 2): 12q14 microdeletion syndrome (ORPHA:94063, occasional)
- FGFR2: Pfeiffer syndrome type 3 (ORPHA:93260, occasional); Pfeiffer syndrome type 2 (ORPHA:93259, occasional)
- ACTA2: multisystemic smooth muscle dysfunction syndrome (OMIM:613834, 2/5)
- ZFPM2: diaphragmatic hernia 3 (OMIM:610187, 2/2); Congenital diaphragmatic hernia (ORPHA:2140, frequent)
- SEC24C: 22q11.2 deletion syndrome (ORPHA:567, occasional)
- WASHC5: 3C syndrome (ORPHA:7, occasional)
- DNAI1: Primary ciliary dyskinesia (ORPHA:244, very rare)
- COMT: 22q11.2 deletion syndrome (ORPHA:567, occasional)
- MAU2: Cornelia de Lange syndrome (ORPHA:199, occasional)
- DHCR7 (7-dehydrocholesterol reductase): Smith-Lemli-Opitz syndrome (OMIM:270400)
- SIX1: branchiootorenal syndrome 1 (OMIM:113650)
- ASXL3: Bainbridge-Ropers syndrome (OMIM:615485, 1/12)
- NPHP3: Renal-Hepatic-Pancreatic Dysplasia 1 (OMIM:208540); NPHP3-related Meckel-like syndrome (ORPHA:3032, frequent)
- DAND5 (DAN domain BMP antagonist family member 5): visceral heterotaxy 13 (OMIM:621079, 1/1)
- DNAAF3: Primary ciliary dyskinesia (ORPHA:244, very rare)
- MED12: FG syndrome 1 (OMIM:305450); cholestasis-pigmentary retinopathy-cleft palate syndrome (OMIM:301068, 4/4); Hardikar syndrome (ORPHA:1415, frequent)
- KAT6A: KAT6-related intellectual disability-craniofacial anomalies-cardiac defects syndrome (ORPHA:457193, occasional); autosomal dominant intellectual disability-craniofacial anomalies-cardiac defects syndrome (OMIM:616268, 1/4)
- ABL1: congenital heart defects and skeletal malformations syndrome (OMIM:617602, 1/6)
- DNAAF11: Primary ciliary dyskinesia (ORPHA:244, very rare)
- SPINT2: congenital secretory sodium diarrhea 3 (OMIM:270420, occasional)
- FARSB: Rajab interstitial lung disease with brain calcifications 1 (OMIM:613658, 2/5)
- SMC3: Cornelia de Lange syndrome (ORPHA:199, occasional)
- CLXN: Primary ciliary dyskinesia (ORPHA:244, very rare)
- SMAD2: congenital heart defects, multiple types, 8, with or without heterotaxy (OMIM:619657, 1/5)
- LRP2: Donnai-Barrow syndrome (ORPHA:2143, occasional); Donnai-Barrow syndrome (OMIM:222448, 3/13)
- DNAH9: Primary ciliary dyskinesia (ORPHA:244, very rare)
- AMER1: osteopathia striata with cranial sclerosis (OMIM:300373)
- CENPF: Stromme syndrome (OMIM:243605)
- CHST14: Ehlers-Danlos syndrome, musculocontractural type 1 (OMIM:601776)
- NEK1: short-rib thoracic dysplasia 6 with or without polydactyly (OMIM:263520, occasional)
- UBE3B: oculocerebrofacial syndrome, Kaufman type (OMIM:244450)
- CCDC22: Ritscher-Schinzel syndrome 2 (OMIM:300963, 1/5); 3C syndrome (ORPHA:7, occasional)
- MYLK: megacystis-microcolon-intestinal hypoperistalsis syndrome 1 (OMIM:249210); Megacystis-microcolon-intestinal hypoperistalsis syndrome (ORPHA:2241, frequent)
- ODAD3 (outer dynein arm docking complex subunit 3): Primary ciliary dyskinesia (ORPHA:244, very rare)
- FREM2 (FRAS1 related extracellular matrix 2): Fraser syndrome 2 (OMIM:617666, 1/4)
- MYH11: visceral myopathy 2 (OMIM:619350, 1/7); Megacystis-microcolon-intestinal hypoperistalsis syndrome (ORPHA:2241, frequent)
- ASXL1: Bohring-Opitz syndrome (OMIM:605039)
- FOXJ1: Primary ciliary dyskinesia (ORPHA:244, very rare)
- LEMD3 (LEM domain containing 3): 12q14 microdeletion syndrome (ORPHA:94063, occasional)
- CFAP74: Primary ciliary dyskinesia (ORPHA:244, very rare)
- FOXF1: alveolar capillary dysplasia with misalignment of pulmonary veins (OMIM:265380, 11/51); Congenital alveolar capillary dysplasia (ORPHA:210122, frequent)
- NME8: Primary ciliary dyskinesia (ORPHA:244, very rare)
- DNAH7: Primary ciliary dyskinesia (ORPHA:244, very rare)
- ERBB3: visceral neuropathy, familial, 1, autosomal recessive (OMIM:243180)
- LONP1: Congenital diaphragmatic hernia (ORPHA:2140, frequent)
- DPYSL5: 3C syndrome (ORPHA:7, occasional)
- ZPR1: growth restriction, hypoplastic kidneys, alopecia, and distinctive facies (OMIM:619321, 1/3)
- CIROZ: visceral heterotaxy 14 (OMIM:621080, 1/17)
- DNAAF4: Primary ciliary dyskinesia (ORPHA:244, very rare)
- DNAL1: Primary ciliary dyskinesia (ORPHA:244, very rare)
- GP1BB: 22q11.2 deletion syndrome (ORPHA:567, occasional)
- HDAC8: Cornelia de Lange syndrome (ORPHA:199, occasional)
- NOTCH2 (notch receptor 2): acroosteolysis dominant type (OMIM:102500, occasional); Hajdu-Cheney syndrome (ORPHA:955, occasional)
- DNAAF1: Primary ciliary dyskinesia (ORPHA:244, very rare)
- TMEM216: Meckel syndrome 2 (OMIM:603194, 1/8)
- SPEF2: Primary ciliary dyskinesia (ORPHA:244, very rare)
- DHCR24: Desmosterolosis (ORPHA:35107, occasional)
- RSPH9: Primary ciliary dyskinesia (ORPHA:244, very rare)
- ARVCF: 22q11.2 deletion syndrome (ORPHA:567, occasional)
- RSPH4A: Primary ciliary dyskinesia (ORPHA:244, very rare)
- NME5: Primary ciliary dyskinesia (ORPHA:244, very rare)
- CFAP298: Primary ciliary dyskinesia (ORPHA:244, very rare)
- ISL1: Classic bladder exstrophy (ORPHA:93930, occasional)
- LRRC56: Primary ciliary dyskinesia (ORPHA:244, very rare)
- ROBO1: neurooculorenal syndrome (OMIM:620305, 2/3)
- RARB: microphthalmia, syndromic 12 (OMIM:615524, 2/7)
- EYA1: branchiootorenal syndrome 1 (OMIM:113650)
- FBN2: Congenital contractural arachnodactyly (ORPHA:115, occasional)
- EXT2: seizures-scoliosis-macrocephaly syndrome (OMIM:616682, 2/4)
- TMEM94: intellectual developmental disorder with cardiac defects and dysmorphic facies (OMIM:618316, 1/10)
- RSPH3: Primary ciliary dyskinesia (ORPHA:244, very rare)
- SMC1A (structural maintenance of chromosomes 1A): Cornelia de Lange syndrome (ORPHA:199, occasional)
- DNAH1: Primary ciliary dyskinesia (ORPHA:244, very rare)
- CFC1: heterotaxy, visceral, 2, autosomal (OMIM:605376, 2/3)
- DRC4: Primary ciliary dyskinesia (ORPHA:244, very rare)
- PI4KA: Combined immunodeficiency-multiple intestinal atresia (ORPHA:436252, occasional)
- LMOD1: Megacystis-microcolon-intestinal hypoperistalsis syndrome (ORPHA:2241, frequent)
- CHRM3: Prune belly syndrome (ORPHA:2970, occasional)
- ARID1B: Coffin-Siris syndrome 1 (OMIM:135900)
- CFAP45 (cilia and flagella associated protein 45): visceral heterotaxy 11 (OMIM:619608, 1/3)
- SPAG1: Primary ciliary dyskinesia (ORPHA:244, very rare)
- RSPH1: Primary ciliary dyskinesia (ORPHA:244, very rare)
- KDM6A: Kabuki syndrome 1 (OMIM:147920)
- CCDC40: Primary ciliary dyskinesia (ORPHA:244, very rare)
- CCDC39: Primary ciliary dyskinesia (ORPHA:244, very rare)
- MCIDAS: Primary ciliary dyskinesia (ORPHA:244, very rare)
- ACTG2: Megacystis-Microcolon-Intestinal Hypoperistalsis Syndrome 5 (OMIM:619431, 2/2); Megacystis-microcolon-intestinal hypoperistalsis syndrome (ORPHA:2241, frequent)
- DNAAF5: Primary ciliary dyskinesia (ORPHA:244, very rare)
- HIRA: 22q11.2 deletion syndrome (ORPHA:567, occasional)
- ODAD2: Primary ciliary dyskinesia (ORPHA:244, very rare)
- DNAAF19: Primary ciliary dyskinesia (ORPHA:244, very rare)
- TBX1: 22q11.2 deletion syndrome (ORPHA:567, occasional)
- SALL4: IVIC syndrome (OMIM:147750)
- BCOR: Oculofaciocardiodental syndrome (ORPHA:2712, occasional)
- DRC2: Primary ciliary dyskinesia (ORPHA:244, very rare)
- NIPBL: Cornelia de Lange syndrome (ORPHA:199, occasional)
- HYDIN: Primary ciliary dyskinesia (ORPHA:244, very rare)
- NODAL: heterotaxy, visceral, 5, autosomal (OMIM:270100, 1/14)
- PIGN: Fryns syndrome (ORPHA:2059, occasional)
- VPS35L: 3C syndrome (ORPHA:7, occasional)
- TTC7A: gastrointestinal defects and immunodeficiency syndrome 1 (OMIM:243150, 3/16); Combined immunodeficiency-multiple intestinal atresia (ORPHA:436252, occasional)
- FLI1: Jacobsen syndrome (ORPHA:2308, occasional)
- DNAAF6: Primary ciliary dyskinesia (ORPHA:244, very rare)
- MYRF: cardiac-urogenital syndrome (OMIM:618280, 1/2)
- BRWD1: Primary ciliary dyskinesia (ORPHA:244, very rare)
- CREBBP: Rubinstein-Taybi syndrome due to 16p13.3 microdeletion (ORPHA:353281, very rare); Rubinstein-Taybi syndrome due to CREBBP mutations (ORPHA:353277, very rare)
- DNAH5: Primary ciliary dyskinesia (ORPHA:244, very rare)
- CAMK2A: intellectual developmental disorder, autosomal dominant 53 (OMIM:617798, 1/14)
- IRF1: immunodeficiency 117 (OMIM:620668, 1/2)
- SLC12A2: Kilquist syndrome (OMIM:619080, 1/1)
- DAW1: Primary ciliary dyskinesia (ORPHA:244, very rare)
- TTC12: Primary ciliary dyskinesia (ORPHA:244, very rare)
- HNRNPU: 1q44 microdeletion syndrome (ORPHA:238769, occasional)
- IFT43: short-rib thoracic dysplasia 18 with polydactyly (OMIM:617866, 1/2)
- NEK10: Primary ciliary dyskinesia (ORPHA:244, very rare)
- FLNA: Congenital short bowel syndrome (ORPHA:2301, frequent); intestinal pseudoobstruction, neuronal, chronic idiopathic, X-linked (OMIM:300048)
- OFD1: Primary ciliary dyskinesia (ORPHA:244, very rare)
- SMO: Curry-Jones syndrome (OMIM:601707, 4/10); Curry-Jones syndrome (ORPHA:1553, occasional)
- RFX6: hypoplastic pancreas-intestinal atresia-hypoplastic gallbalder syndrome (OMIM:615710, 5/10)
- ALG12: ALG12-CDG (ORPHA:79324, very rare)
- UFD1: 22q11.2 deletion syndrome (ORPHA:567, occasional)
- DNAH11: Primary ciliary dyskinesia (ORPHA:244, very rare)

Further genes annotated to more specific terms (12):
DSE, CPLX1, WNT4, LETM1, FLNB, NSD2, FGFRL1, WHCR, DHODH, TFAP2A, KAT6B, CTBP1
